Organism: Schizosaccharomyces pombe
Source: Gene Ontology annotations
Aspect: cellular component
Evidence codes: EXP inferred from experiment; IBA biological aspect of ancestor; IDA direct assay; IEA electronic annotation; ISO sequence orthology

Genes annotated directly (9):
- cfr1 (CHS5-like protein Cfr1): is active in, IDA PMID:27974503; IBA
- ent3 (ENTH/VHS domain-containing protein Ent3): is active in, EXP PMID:31341193
- fsv1 (SNARE Stx8): is active in, IDA PMID:33788833
- gga21 (adaptin family protein): is active in, ISO; IBA
- gga22 (adaptin): is active in, IBA | located in, IEA
- imt1 (inositol phosphorylceramide mannosyltransferase activity Imt1): is active in, IDA PMID:20388730
- imt2 (mannosyltransferase Imt2): is active in, IDA PMID:20388730
- imt3 (mannosyltransferase Imt3): is active in, IDA PMID:20388730
- vps10 (vacuolar protein sorting receptor vps10): is active in, IDA PMID:31341193

Genes annotated directly: is active in, IBA (21):
apl1, apl2, apl6, apm1, apm3, dnf1, dop1, erd1, erd101, gpp74, kex1, krp1, lsb6, mrl1, neo1, SPOM_SPAC644.13C, SPOM_SPBC887.12, SPOM_SPCC61.04C, trs120, trs33, trs65

Further genes annotated to more specific terms (2):
- ncs1 (calcium-binding protein)
- pik1 (1-phosphatidylinositol 4-kinase Pik1)

GO term: trans-Golgi network
The network of interconnected tubular and cisternal structures located within the Golgi apparatus on the side distal to the endoplasmic reticulum, from which secretory vesicles emerge. The trans-Golgi network is important in the later stages of protein secretion where it is thought to play a key role in the sorting and targeting of secreted proteins to the correct destination.
Identifier: GO:0005802
Synonyms: TGN; trans Golgi network
Parent terms: is a Golgi apparatus subcompartment
Child terms with annotated genes: trans-Golgi network membrane (6)
